Organism: Homo sapiens
Source: Harmonizome dataset GeneRIF Biological Term Annotations
Set type: biological term
Association: gene-biological term associations from literature-supported statements describing functions of genes
Measurement: association by literature curation

Genes (89):
- IGFBP3 (insulin like growth factor binding protein 3)
- PRDM16 (PR/SET domain 16)
- PER2 (period circadian regulator 2)
- PCSK9 (proprotein convertase subtilisin/kexin type 9)
- AR (androgen receptor)
- IL6 (interleukin 6)
- NAMPT (nicotinamide phosphoribosyltransferase)
- CRY2 (cryptochrome circadian regulator 2)
- FABP4 (fatty acid binding protein 4)
- TNFRSF1B (TNF receptor superfamily member 1B)
- CST3 (cystatin C)
- GLYAT (glycine-N-acyltransferase)
- APOC3 (apolipoprotein C3)
- SRD5A1 (steroid 5 alpha-reductase 1)
- C3 (complement C3)
- TLR4 (toll like receptor 4)
- AQP7 (aquaporin 7)
- AHSG (alpha 2-HS glycoprotein)
- GREM1 (gremlin 1, DAN family BMP antagonist)
- PRKAA1 (protein kinase AMP-activated catalytic subunit alpha 1)
- ADRA2A (adrenoceptor alpha 2A)
- IGF1 (insulin like growth factor 1)
- ADIPOQ (adiponectin, C1Q and collagen domain containing)
- FTO (FTO alpha-ketoglutarate dependent dioxygenase)
- DBP (D-box binding PAR bZIP transcription factor)
- CDKAL1 (CDKAL1 threonylcarbamoyladenosine tRNA methylthiotransferase)
- CYP17A1 (cytochrome P450 family 17 subfamily A member 1)
- ADIPOR1 (adiponectin receptor 1)
- PER3 (period circadian regulator 3)
- HGF (hepatocyte growth factor)
- FGF21 (fibroblast growth factor 21)
- LPL (lipoprotein lipase)
- TNF (tumor necrosis factor)
- BDNF (brain derived neurotrophic factor)
- PQBP1 (polyglutamine binding protein 1)
- LRP1 (LDL receptor related protein 1)
- CCL2 (C-C motif chemokine ligand 2)
- UNC5B (unc-5 netrin receptor B)
- LEPR (leptin receptor)
- ACKR1 (atypical chemokine receptor 1 (Duffy blood group))
- FFAR4 (free fatty acid receptor 4)
- DPP4 (dipeptidyl peptidase 4)
- IL1B (interleukin 1 beta)
- CYP1A1 (cytochrome P450 family 1 subfamily A member 1)
- ADRB3 (adrenoceptor beta 3)
- HSD11B1 (hydroxysteroid 11-beta dehydrogenase 1)
- LCN2 (lipocalin 2)
- MTHFR (methylenetetrahydrofolate reductase)
- TCF7L2 (transcription factor 7 like 2)
- CAV1 (caveolin 1)
- NPBWR1 (neuropeptides B and W receptor 1)
- GCG (glucagon)
- INSR (insulin receptor)
- ADRA2B (adrenoceptor alpha 2B)
- SRD5A2 (steroid 5 alpha-reductase 2)
- GHRL (ghrelin and obestatin prepropeptide)
- MSTN (myostatin)
- LMNA (lamin A/C)
- MCHR1 (melanin concentrating hormone receptor 1)
- BMAL1 (basic helix-loop-helix ARNT like 1)
- NTN1 (netrin 1)
- TLR2 (toll like receptor 2)
- CCK (cholecystokinin)
- UCP1 (uncoupling protein 1)
- INS (insulin)
- LIPE (lipase E, hormone sensitive type)
- PER1 (period circadian regulator 1)
- LEPQTL1 (Leptin, serum levels of)
- EDN1 (endothelin 1)
- GNAS (GNAS complex locus)
- GIPR (gastric inhibitory polypeptide receptor)
- NPPB (natriuretic peptide B)
- IL1RN (interleukin 1 receptor antagonist)
- HP (haptoglobin)
- PLIN1 (perilipin 1)
- FNDC5 (fibronectin type III domain containing 5)
- VEGFA (vascular endothelial growth factor A)
- ATRN (attractin)
- MC3R (melanocortin 3 receptor)
- PPARGC1A (PPARG coactivator 1 alpha)
- CD36 (CD36 molecule (CD36 blood group))
- PYY (peptide YY)
- PTH (parathyroid hormone)
- RETN (resistin)
- LEP (leptin)
- ESR1 (estrogen receptor 1)
- SERPINE1 (serpin family E member 1)
- UCP2 (uncoupling protein 2)
- BGLAP (bone gamma-carboxyglutamate protein)

Gene set: lean
